microRNA set: vacuolar protein processing (GO:0006624)
Species: Homo sapiens
Database: miEAA, GO Annotations indirect mature

microRNAs (5):
hsa-miR-3978, hsa-miR-192-5p, hsa-miR-642a-5p, hsa-miR-26b-5p, hsa-miR-215-5p
